Organism: Homo sapiens
Source: Enrichr library TRANSFAC and JASPAR PWMs
Set type: genes with a predicted binding motif of a transcription factor near the promoter
Resource: http://jaspar.genereg.net/html/DOWNLOAD/

Genes (2703):
BCOR KLF11 BCL2L11 ABCC10 MIR33B RPS15AP10 TRMT10A EPOP RCBTB2 CALCOCO1 SOX11 H2AC17 TMEM119 KCNH5 C22orf23 LOC399753 DPM2 NXPH3 TTC31 FMN2 SHMT2 AUNIP AFDN MIR20A FA2H
SNORD88C MIR32 HDHD5-AS1 EDN2 LPAL2 NBPF3 MIR3196 CDH5 ZNF623 NPL FBXL19-AS1 SCRN1 SNORA36A KCNIP1 TIMELESS ETF1 CIAO1 HPCA BCL3 GAS7 SNORA59A LRRC18 NTN3 STXBP2 PRECSIT
IFITM2 BACC1 DDX12P ADAM6 UBE2L6 PLCH2 OR51F2 MAOB PRRG1 FAM47E COX14 TRMT61A EXT2 IL11 TBX21 ZNF343 VWA3A HSPA9 ING1 RAB7A LDHA HCG2P7 PRX SLC24A3 TMEM185A
GRB2 NAXE PPP1R3D CPVL EPB41L1 ASPRV1 TCF19 RNF44 LOC391322 LOC285692 EPS8 KLRC3 NRIP2 CCDC33 PROC HYAL6P CPT1C MSMO1 TMCO4 CCBE1 DUSP8 OPTN PTP4A2 GNAS HK3
IL1RN NSD3 MMP23A YPEL3 SPEM1 ZCCHC14 SLC30A3 CERS2 FAM13A NTAN1 SNORD115-22 FTSJ1 LOC100507334 CAVIN3 TMEM229B RTL4 RPL36 PPP1R3G RBPJL TMEM8B KIF26A C8orf33 PTCD3 TMC6 ERICH1
POLR2I UBL4A CLEC1A SSR4P1 HDGFL3 USP1 ARPP21 SLC45A4 PTPN7 GPR65 OTOP3 PLXNB1 SLC25A26 MZF1 GRIN2A MRPS26 SUGP2 SALL2 FBXO41 DBIL5P WDR25 MSANTD4 GCK TSPAN12 LOC285954
NVL ZNF658 STARD8 TMEM240 KAT8 EPPK1 MIR1914 CFAP46 EVA1A SYT8 UBC PLXNA1 PPP4R4 MINK1 C10orf71 NUTM2G SNX19 PCSK1N FSIP2 DDT VANGL1 ECHDC3 OC90 DEDD2 KRT4
LILRB2 B3GALT5-AS1 SLC47A2 ILDR1 SH3PXD2A LARP6 SERPINA1 LOC440896 H2BC10 RPS6KA3 ALDH3A1 SMURF1 TCIRG1 MIR656 RAB1B FNDC8 ARX LOC26102 LOC284688 TNFRSF19 EIF2D CXCL9 MYBPC2 FAM78A PSTPIP1
STAR FEV DUOX1 GOSR1 PYDC1 CHN2 STX16-NPEPL1 NCLN MYLK2 TTLL7 CARD16 HMX1 MAP7 ASIC3 ADCY4 MIR3179-1 PLIN3 JMJD8 ADIG MIR18B DLK2 GH1 TREML5P P2RX6 ZWINT
SLC17A1 DCAF15 EEF1D CYP26B1 IGF1 CSMD2 CFL2 GRINA FOXL2 MIR548I1 NSUN5P1 IFIH1 ZSCAN31 ADCK5 HCK BSN GIT1 MXI1 TSPYL6 PICK1 LINC00163 DEF8 SCAF1 GNGT2 MMRN2
NT5C2 LINC02908 UBA2 FN1 NLRX1 ARHGEF7 NEUROD4 PURG GAPDH DDX25 RAD17 CD53 ESRRA SCYL3 RHOF SELP MRM1 ARHGEF10L CPA6 ISLR TEX13B LOC415056 DIPK1C NME2 MRPL48
SCN2A AP4S1 MYOCD SCAP MAP1S ZNF580 TCF15 GP5 RORC FKBP5 DRD2 RSAD1 LOC100130386 YWHAZ RAPGEF3 RFK LOC284749 SYT6 MIR200A LHX1 IGFLR1 WDR74 LOC283856 OR5B21 RFFL
SNORD76 CHRNB1 SNX7 RPS6KA4 PVALB MINDY1 RGS10 ULK4P3 WIZ KCTD21 DAP CEL DDIAS VGF JRK EWSR1 PSORS1C1 CSN1S2BP WNT10B NAGLU UBE2E2 CHRDL2 CXCR4 TNS2 CD8B
EVC EXOC3-AS1 NPM1 CYP3A4 POU5F1B SDC3 KCNJ2-AS1 TMEM69 MNMIP1 DPF1 LBX2 SART3 LOC642587 GHITM RFLNB SNORD12C CRIP1 GPSM1 SOHLH2 FGFBP3 RTL5 CCDC71L OR10S1 YTHDC2 PTPRVP
CASTOR2 GRIN2D LAMB3 ANKZF1 NEFM INHBE LOC220594 ALOX12P2 CX3CR1 LOC100289673 SRC ACTA1 MIR567 HSP90AB1 MIR302F FAM95B1 DDOST ATP5PF MLEC TTTY21 BNIP2 PIP4P2 RNF166 NEDD4 DUX4L8
SSBP3 DDHD2 LYG1 SH2D1A KREMEN1 GRN OPRPN LMAN2L PTCH1 MAFB LOC389333 CRYBB2 MRPL42 LOC729013 ZNF628 SEPTIN5 RARRES1 NEURL1 BICRAL RAPGEF1 LOC100134259 OR51G1 MFNG BDNF PDRG1
RRM2 ADGRB3 LOC100499405 GFI1 TRIM74 CELSR2 HERC5 PHYKPL FLVCR2 SNORD66 MIR18A PALLD MGC16142 POLR3GL NXF4 YWHAE CLCNKA DUSP5 SNORD1A PPT1 POU4F2 HMGA2 TBC1D3P2 MIR3148 MIA
FGF9 MIR30D AATF OR51D1 SHANK1 CCNQ SFTPB ACAP1 MIR138-1 RUNX3 ZNF678 PRDX5 CPNE2 INMT IGF2 ZNF608 TMEM92 PROSER1 TXNRD3 ARFIP2 LINC00473 PLEKHH3 ZCWPW1 PRRG3 RNPS1
SLC22A4 MIR548W SLC25A47 FAM110A SREK1IP1 MSX2P1 ESRP2 HES5 AQP4-AS1 ADAM21 SLC16A3 DTNBP1 KRT28 SHOC2 TAB2 GRAMD4 MST1R CCL14-CCL15 LILRB1 CDK14 KCTD18 FAM169A C2 TRIM43B RTRAF
NCSTN LOC147646 ITFG2 CAPN2 LOC440925 URAD CCNL2 FASLG GTSF1L NANP CISD3 AKAP7 RDH5 CDK5RAP3 IL17B MIR135B PTCHD1 PTTG2 RNF214 DPH6 PRAMEF10 PLEKHA6 CLDN5 MDGA1 AHDC1
GRPR RET ADCY3 LTBP4 BHLHE40 TSPAN17 DNAJB8 ZNF26 VCL LOC285484 PIK3C2A LOC440335 RBFA NAGPA NOS1 ASTL RBM47 CFAP53 RPL36A SH3BP2 SLC40A1 FOXA3 DVL1 NRN1 ADGRL1
FGFR3 LOC100130301 CXCL16 GARIN1B CA4 ADAMTS14 STOX2 KCNS2 GJC2 LOC284798 RCN1 SIMC1 RCOR3 DHRS2 CYP21A2 MIR320C1 S100A6 TOMM40 ARHGEF1 LOC340515 ZBTB24 ASB14 SAMD14 ADGRG1 SNHG1
TRIM67 GEMIN8P4 FAM193A P2RY14 PRKCZ ABCC3 ABCA8 POMT1 DNPEP LRP1 BHLHA9 NPFFR2 CALM3 ZMIZ2 GORASP2 ANGPTL1 CLRN1-AS1 FNDC4 KCND1 NBPF14 FNDC11 GBP2 LANCL2 MBLAC2 FMO6P
MTA3 NLGN4Y FBH1 OTX2-AS1 PDLIM4 GLB1 SLC68A1 MIR141 LDLR CDIPT FGF12 TCTN1 CPLX2 MIR7-1 KLRC1 KCNJ16 ODC1 DUSP12 MGAT5 FUT4 KCNMB3 NDUFB11 ZNF503 DPEP3 RGS19
POLD1 CEP55 C3orf70 CS LOC148413 RFX6 SATL1 ATP5F1C GLRX2 LINC00685 ENO3 C8orf74 DBH UNC5B CLCF1 OR52K2 RSPH10B2 NDUFV1 STOML1 NCK1 MT1M ADAD2 FKBP14 PHTF2 NLRP10
MIS18BP1 MIR4311 TSEN2 CHGA OTUD5 NT5DC1 GYS1 HRG CST3 HNRNPA2B1 ADM MIR409 NKG7 LOC100131176 LOC100129931 LOC100129055 PLXNA4 LRRFIP1 LOC100294362 MYO7B SPHK1 PCP4 NPHS2 GNG3 TSPAN9
PRR20A TMEM134 HES4 LOC653501 CEACAM5 DNER RBAK-RBAKDN MIR618 MACF1 APP SSTR5 P2RX1 DOP1A SNRPA BTN3A2 FAM184A COQ8B BHMT ACTR3B EGFLAM PLEKHA2 SNORA61 MIR202 CDK5 CLDN15
MINAR1 MYCBP FAM20C RELCH LRRC8C-DT PPP2R5A MIR575 PRDM11 TUBGCP5 MAPKAPK3 LAYN SFMBT2 SGK2 PACSIN3 SRPK2 LEUTX GABRP DYRK3 MIR135A1 CTAG2 ROM1 RPS6KA2 KIAA2013 KCTD1 FLNC
PTK2 CITED1 CEP85L PCBD1 SEPTIN4 U2AF2 MIR4314 MIR10A LINGO4 P2RX5 HTR2C FILIP1 PPP4R2 LOC390858 CFAP418 MIR129-2 GRIN1 VASN IZUMO1R NOPCHAP1 EGR3 TCF7 PLEC TWNK ADH4
SNORA63 FRMD1 DPH2 MADCAM1 SNX29 TRIM54 SNORA59B AVPR2 RUFY3 HTR5A ALKBH1 GOLGA8B FAT1 ZBTB22 RGPD5 ZNF559-ZNF177 IL36RN ZNF790 PDZD7 GAD1 GTPBP4 KCNK4 ZNF200 AGAP5 FAM99A
SLC22A23 INO80E LOC283440 MIR3687 TLE4 TNF FABP2 MIR3908 GID8 CXADRP2 MFSD6 TTTY21B SPIB ALKAL2 P2RY11 LST-3TM12 CRISP2 ZC2HC1C IFI30 ZNF331 PEX14 ZNF79 FGF17 MIR514A2 CD55
AIMP1 OSBPL6 SNORD50A LIM2 GRAMD1C CLEC10A CAMTA2 ZNF763 GULP1 PPT2 SLC22A20P HAR1A HSD17B2 DCBLD1 CTNNA3 OR5M3 TCEAL1 WFDC6 WIPF2 UBE3C LOC642345 LOC55908 GAL3ST3 WASHC2A RUNX1T1
CLOCK OR2K2 FRMD8 TEX36 MRI1 MYO1C IL1RAPL2 TBCB ZNF827 DNAAF4-CCPG1 KCNK9 SPAG11B UTS2R TBC1D3B LOC389332 LOC400550 MYNN RSPH10B NHLH2 FGFRL1 SSTR4 VPS35L ODF1 OR2S2 BORCS6
DEFB103A RESF1 FOXD3 PRR20E PSCA CLDN19 TLCD5 CXorf58 AK4 DKKL1 AKAP19 SLC25A41 ANXA3 SFSWAP ETNPPL HLA-DQA1 MOGAT1 SPTB CTDSP1 LY6K MMP15 USP4 TBC1D3H C3orf18 SSTR3
LOC155060 PIN1 YIPF6 DDR1 SIGLEC7 OVCH2 KLF10 S100A13 ZNF318 LOC729375 GAS6 KRCC1 TMEM208 FSCN1 CDKN2D NYNRIN CDK1 RPL36A-HNRNPH2 HMOX2 MIR30C2 RHBG FBXO36 FUS EXOC6 SNORD104
TRPC3 ALDH4A1 TGM1 ENPP7 COG4 CCT2 GRM4 THAP6 MIR549A KLHDC7A CLK3 OR4K5 PLEKHG6 PARVG MAPRE3 GDPGP1 SAXO4 APOC1P1 CHMP1B HBEGF LGALS7B HS3ST6 COPS3 HTR1B FAM226B
PAFAH1B1 GNG10 ZBTB9 BPIFA1 ZNF521 PLEKHB1 TAF8 PFN3 KAZN HIRA LOC221710 TRPV6 RNF112 PAFAH2 HOXC5 SLC22A6 ADAMTS4 QSOX2 ABCC11 CTDSP2 CST13P TXNDC17 TMPRSS7 RANBP1 SUCLG1
ASMTL-AS1 RBAK MIR1301 COMT FABP5P3 LYPLA2 ATP1A3 WNT9A NSG1 SACK1D MIR605 LOC100129917 NEMP2 VN1R5 LOC729799 CNOT12 GPC3 LLPH PPT2-EGFL8 TMED11P CPAMD8 SYNPO2L BPGM LZTS2 MBD1
TPGS1 GJD3 DNAI1 FUT7 TBC1D9B DUSP4 NKX3-2 LOC439994 ICAM4 CNTROB GSDMB LOC100268168 PIP5K1A SMPX CNTFR RETN MIR589 PNLDC1 OBSL1 CDC14B PROSER3 SMO AK7 CARD19 LOC100289650
LY6S-AS1 RNF115 DKFZP586I1420 RBBP6 B3GALT2 LOC100133991 C1orf50 NRP2 MIR153-2 SLC38A4 EBF1 PRDM13 DPP6 GTF3C4 TLCD1 ADAMTSL2 LOC402778 SNAP25 PTX3 MIR943 SCGB1A1 YBEY KRT6C SLC12A3 ADPRH
MIR29C LOC100130987 BRAF OSCP1 PNPLA6 MIR3649 IL10RB DNAH2 ABR ZNF219 METTL26 ELMO3 USP28 SPRR1B RHBDL3 NOM1 PTGS1 STX1A WIPF1 LIMS1 NMB PTGFRN STX16 ABCA3 MIR3186
MTFR1L PDX1 LINC02389 PLEKHG7 KHSRP ACP7 DLG3 HMBOX1 RAP1GAP CNGA3 CRCT1 MAGEE2 EIF4EBP2 MIR19A DISP2 PIK3R1 MORC2 RRAGB RING1 SH3BP1 TCP10L2 FRMPD1 NBPF15 TRIM26 CAPN3
CCDC42 SLC67A1-AS CFAP144P1 FOXRED1 WNT2B SEC11A DES NHSL1-AS1 C1S TRAPPC5 ITPRIPL1 LOC283914 LAPTM5 HAUS4 PLIN2 MIR937 LOC157627 CRTAM MRM2 RAB3GAP1 TMEM51 FKBPL LOC201651 ZMAT3 ACTL10
TRPC4 DEPDC5 NXF2 CUTA KLF12 GNL1 BST2 DBX1 POU3F3 TCHH SNORD28 NUTM2F GJA4 STON1 GDI1 FLJ42351 LOC100507032 ZEB1 CLMB IQSEC3 TNNI3 HOXA11 SOAT1 SMAP2 SCGB1D4
DUT USP17L6P USP45 HOXD9 ATP8B5P REST KIAA1217 OTX1 IRX1 HCP5 MIR301B GADD45G IRF3 G0S2 DNAJC22 PRICKLE3 FIBP SGCG RACK1 KIFC3 ZNF442 HCG26 ERCC4 JAK2 OR1A1
TMEM256 MRPL41 MIR3130-1 MIR106A INMT-MINDY4 HLX FGF11 ZNF566 MIR3143 GABRR3 LINC03124 WDR45 PABPC4L GSTT2B KDM6B SAT2 SLC10A7 DCUN1D3 MTCL2 SERPINE2 ZNF467 MIR4269 AGPAT2 HIC1 SPOCK1
SULT2B1 D2HGDH EGOT VGLL4 BLVRB LOC401010 ITSN2 GABRA5 RBM45 AGBL3 MIR3920 RASSF4 SLC7A5 EPS8L2 ECT2 FXYD6 TEKT5 FAM90A1 ATP6V1H GTPBP6 UBE2I GPER1 PDGFB MIRLET7A3 MUC17
RASSF7 TRIM9 SATB2 H2BC12 ALPP LOC386597 C11orf87 ZNF441 GDNF NBEAL2 C7orf25 DRC9 TMEM40 DEFB114 MAPK11 FREY1 GGN CSNK2A3 MIR3646 LY75-CD302 MIR657 NR2F1-AS1 MRGBP SDF4 AFF3
GPR68 ZFYVE16 CLSTN2 CRHR2 OR6S1 ZNF536 FBXL6 PRR20B KIRREL2 HVCN1 RNF130 DAW1 MC2R TMEM95 SNORD1B RAB11B HSD17B4 LHX5 MMEL1 KRT35 TXNL4B WDR27 ANKRD13C-DT LINC01138 AIRE
SNORD16 MIR362 ANAPC11 IL3 CLVS2 CXorf66 SSX8P POMGNT1 LINC02902 PARP4 SLC4A2 PSMB8 ELOA BTBD9 BAIAP2 DEMA1 TMEM213 APRT NOSTRIN BCAM IGSF22 VILL NME3 CCL15 CHML
PNLIPRP1 SNORD115-34 MIR1234 GLB1L3 TRIM40 CGREF1 CLCNKB SPRN MIR1-2 RRP9 CPA2 ADGRA1 OR5L1 SMARCD3 TLE1 MYL4 FBXO10 SPINK1 GSTTP2 ICA1 DHRS1 NELFB FUT1 YTHDC1 HSF2BP
IL40 KLHL17 SPACDR MAP2 ARID1B ADCY7 PRRC2A GSTT2 PHLDB1 RUSC1-AS1 MPND PTGR3 EMC1 POLR3D CFAP144 LRRN4 VRK1 PTDSS2 DYNLT1 RCOR2 MYADM CLSTN1 PALM3 GABPB2 EMC9
HOXC4 GLT8D1 PTMA CASP1 KRABD5 TNFRSF13B PI16 PCDHA8 ZGPAT SNORD114-17 CMPK1 NTF4 SYT9 SMAD7 GRIP1 VWA3B CBARP TNRC18 RBL2 TMOD4 ITGB2 OR8S1 SDHAP2 TMPPE ERC2-IT1
ALLC PKMYT1 AIFM1 TRAPPC12 MIR514A1 FCGR1BP KCNAB3 MPST RUFY4 MAN2B2 FGF2 CCL27 MCPH1 PLEKHO2 ZNF542P CPEB1 MRGPRG ZNF7 ATXN7L3B M1AP ZNF788P ZC3HAV1L ARRDC2 TDRD6 TNXB
ASB10 GPR25 LOC100499466 DEUP1 RNF26 CACNA1H MCM3AP PPP1R18 ATXN3 GPRASP1 LCN12 MIR345 PPIP5K1 GTF3C6 MMP2 ZBED11 C9orf72 SHCBP1 FZD6 PMEPA1 RHEX RTP3 TNS1 LOC100303728 PYCR1
MRPS15 MIR661 FZD7 TENT5C RAB9BP1 NFYA DEPDC7 KRTAP10-12 NF2 MAN1A2 PGM5P2 ATP6V0C RPL27A HRH1 COL4A4 MIR323B AMH AMPD2 SPATA3 TGIF2-RAB5IF CSGALNACT1 LOC149773 HKDC1 QPCTL TSPO2
GOLGA7 GPR146 INKA1 MIR143 PTPRN ARAP1 MIR20B RAI14 MIR518B GDPD4 HCG22 NBAS PLXNB3 MIR3117 CARD17P TUBB6 LRMDA LOC728730 MIR4274 GSE1 ZNF619 SNORD116-17 STAT3 FSD1L ZKSCAN2
PLEKHM2 ACTB FAM228A COG8 TBCA ALMS1 C6orf120 MIR376C LSP1 RIPOR1 GGTLC2 VWCE KTI12 SLC2A5 MICALL2 GPR50 MIR105-2 KCNE1 TPSD1 C12orf43 DOK7 NDRG2 FNDC5 RTL8C LDB2
PART1 ALDH3B1 ZFP57 SEL1L2 LOC100287722 SNORD105 SEC14L2 ZNF484 PRDM16-DT HOXD8 THSD1 TFAP2E CABP2 TAP1 CDH13 DNAJB2 IRX2-DT MIR1-1HG TTC19 MIR4270 INSYN1 ESPNP TMEM185B ERC1 ATG9B
DNAH1 PDE11A LCLAT1 PMS2P11 ESRRG ITGB4 CYP8B1 HAND2-AS1 HHATL CSF2RA PTK2B IL21R PRR20D AACS DYSF OLIG2 LOC100134713 NR1I2 GSK3A C17orf107 DPH3P1 HIGD1A MIR139 CLDND2 ABHD1
CACHD1 SEPT5-GP1BB RIPOR2 FLNA LOC339788 NFX1 HSPA1L STAT5A NMNAT3 GYPA PRSS22 H2BW2 PLEKHG5 CCNB1IP1 ZNF683 ZBTB47 LINC00173 H4C11 NCR2 ALX1 LOC100500938 C16orf89 SNORD42B EIF5A PNLIP
OLFML1 NME6 SCX DALRD3 FBXW4P1 TBC1D16 EHMT2 TNR CDS1 PTK6 TAF5L CD9 MIR1307 THOC5 ATP6V1B1 LOC728855 MRPL46 MATN4 SLURP1 TECPR2 TINAGL1 CKAP2 TMPRSS6 CECR7 ATAT1
DHRS4L2 DEFB124 LOC389765 TIMM8A INTS14 NAGA MIR9-2HG GFOD2 KLK14 IPMK SNORD115-30 NLRP1 MYOZ1 LOC100506462 NCOR2 CASKIN1 TGIF2 ARHGAP29 OR51E1 TRIM41 RHOQ LOC401233 HOXC10 GALNT16 NRG3
MIRLET7E GALNT9 CFAP90 IL34 AIF1 REEP2 NEU1 SNORD109B CHEK2 LOC283432 ACKR3 ZKSCAN8P1 KCTD2 SLC39A4 MIR3940 APBA2 KCNMB2 PIPSL FDXR SIVA1 PRR20C CD2 PRDM12 KRT81 LIMS2
LOC338799 TMC2 MIR500A CENPL IL17REL LOC202181 ALPK3 KCNAB2 MYOM2 IL12RB2 CCSAP LCOR NFIC VPS52 EFNB3 ZNF358 TRIM11 PSAPL1 MED21 PHOX2B LOC653653 PXN LOC100287846 UBAP2L KLHDC1
ARHGEF2 WRNIP1 ANAPC2 LOC348021 EP400 ALG10B FAM53A IFT22 PRPF39 ASB9P1 SQSTM1 PHAF1 MAFF FHOD1 CRIM1 CELA3B SMARCA1 SYCP2 MDK NR2F2 YTHDF3 PLAGL1 SNORD47 ARHGAP42 OR4D10
FLJ43681 PRR15L DNMT3B IQCK SHC1 MAGEA5P ESRG ZNF414 HDIP1 SLC45A2 HMGA1 SNIP1 LRSAM1 MIR4319 CUEDC1 MCM3 ZFP37 BPIFB1 CNTNAP3 CCDC126 SAA4 ITCH AIF1L ARHGAP9 TAAR3P
MIR199B C6orf47 RPUSD4 LOC100132352 POPDC1 ABCG1 TLE5 RHCG MIR3944 LRRC8A RHOT2 MS4A8 ENAM NINL TEDC2 ACYP1 GPHRB ACOT7 VARS1 DNAJA3 LINC01565 NFIB SUMF2 BEGAIN LOXHD1
GPIHBP1 PIK3C2G DIRAS1 LOC100288123 DNAJC5G FABP3 SMC2 RBM10 B3GAT1-DT ASPHD1 IGF2BP1 CHDH AFG1L LOC100287114 FLOT1 TTLL12 JAML NUAK2 TPP1 C12orf57 RBSN ZBTB8A AJUBA THAP4 COL14A1
HOXB5 THEM6 ARL6IP1 LCMT2 NR1H3 CCN2 MELTF LOC100286922 SRSF12 DRGX FAM90A25P TMEM256-PLSCR3 AAA1 TCEAL7 CDRT4 CORO2B PPOX RPUSD2 ADGRL4 C22orf46P SLC35B4 ATP5ME NPPA KIAA0319L RAET1L
DMTN PCTP ME2 FRMPD2 MIR646HG BGN ZNF445 SLC26A11 LONRF2 TMEM132E-DT JPH4 SNORD109A TTC4 PACSIN2 MT1JP GAS2L3 ZBTB32 TANK RNF39 SS18L2 HLA-E LIF DDX39B LINC00310 NYAP2
NOXA1 PYGM MIR125B2 USP17L9P TCF20 SPATA32 TRIM32 DOCK6 RAB31 UROD BRINP2 HNRNPL SMIM11 PROM2 STK32A STUM CEP95 CTSA DBNDD2 LRRC4 N4BP1 MIR885 DUX4 PLXDC1 MIR17
ZNF559 E2F4 LCN10 GATA2 SLC6A12 SIRPA SLC1A5 ATXN7L1 MMP21 LOC254312 MAPK12 ERN1 DCAF8L2 FXYD5 SNORD116-19 NOP9 ZBTB4 LOC100131320 RASSF1 IL22RA2 MTHFD1L PERM1 MIR3907 CDC25B ARF1
SLC66A1 TMEM267 BCL2L14 THBD LOC100144597 ARMC1 GCFC2 TTC29 SERGEF DMWD PVT1 GPR152 NFATC1 PHRF1 CIBAR1P2 COG3 MOBP PLAC9 TSACC FGF13 CEP70 RIN3 LOC729678 COA4 TMED3
PRR14L DAPK1 COL6A2 RMND5B ITPR3 ODF2 CRACR2B FHL5 LCE2A SLC51A FBRSL1 PCBP4 ACTR1A OR9A4 MIR346 PGBDF SNORA11D FGF14 LIN28A CD300C LOC100132215 RPS18 NMRK2 TRIM73 BAIAP3
DTYMK MTR PDE8A SAMD4A SMARCE1 KLK15 TTC23L LEAP2 CRYZ MIR324 GRB7 SLC25A30 SLC6A3 NPR2 PNPLA3 PFN1P2 ERBB2 TCAP RTN4RL2 OTP PCK2 MIR3914-1 ALOX15 CHST1 FBLN1
HEXIM1 FCRL5 CTPS1 ZBED3 NOP10 P2RX5-TAX1BP3 REXO1L2P CHST4 LOC646938 SSNA1 IP6K3 RAX CCL21 GPR18 ZNF829 MAMSTR CDAN1 MILR1 GPN3 ITIH1 RAB12 ADCY2 TPM4 GLUD2 DHRS13
NXF5 ZNF230 ENPP6 NXPH4 CACNG4 LOX GUCA1A EME2 MIR424 WDR82 MIR92A1 MARCKS COL18A1 SUZ12P1 ST6GAL1 DHX58 PRF1 MIR4254 DISP3 HTR2B UBTF LINC00200 SLC2A11 KRT78 MINPP1
AKT1S1 EMBP1 VSIG10 MAPRE1 BARD1 ADRA1D COL9A3 ERCC5 KLHL15 CCDC149 RAC3 HOXC9 CEP128 GYG2 MEOX2 CCDC185 DUSP2 PIGS MIR9-2 WNT2 IL38 CARNS1 TICRR CYP3A7 NRBP2
PLEKHA8 ANKRD18A P3H3 VPS8 WNT10A LOC440895 SLC26A6 CTBP1-DT MIR4296 TMEM125 NPEPL1 DHRS9 ENTPD2 A1BG-AS1 LINC02914 MYD88 ZNF514 AMPD3 LOC285830 ITGA5 CSRP1 AOC2 COTL1 SOX1 CYTH2
PCDH8 MIR197 SYMPK STEAP2 CD81 BEX5 LOC441666 ASZ1 NOTCH1 CHMP2A KRT16P2 TREML2 MSH2 DSG2 TFB1M INPPL1 FBF1 OR52E6 ANKRD26 PES1 LOC730227 REV1 SH2D3C FTL AGAP2
ZSCAN5B SOWAHD RPL26L1 GC FOXO3 TPO PLK3 MBD6 STIM1 LAMA1 SENP7 NMRAL1 CDK4 LOC100507463 TMEM89 NGF OR2C1 TULP2 SIX6 SLFNL1 FST PTK7 ASB18 SNX33 MIR146B
SLC9A5 RNF182 AKR1B15 OR3A3 PTPA LOC100132356 MIR520F SNX29P2 HAO2 LINC00574 FBLIM1 MATN1 ELOVL7 UTP23 MCAT TMIGD2 MIR30C1 MUC2 ARHGAP24 MIR3202-2 CDKL4 LOC285847 SACK1H ATP6V0D1 CYB561A3
SYN3 B4GALT2 HOXA7 IL16 KHDRBS2 UMOD HCG4 LINC00589 FAM9A WDR81 UNG ZNF569 GRB10 KLHL4 STMN4 NSUN5P2 TACSTD2 AQP1 PMAIP1 SIGLEC8 KLHL35 DHX40P1 MUC12 CRB2 TBC1D3C
MEPCE DGKZ LOC729513 RBMXL2 ATF6 SLC61A1 DNAJC13 KLK5 PHLDA2 PRM1 BACH1 CA12 VCP CEP120 HRC ORMDL3 ATP2C1 KRT16P3 BMAL2 PRPF6 FLJ39609 TMEM97 AAMP UGT1A6 CCDC110
ACER3 PTPRK ZAR1L SLCO5A1 CD24 PYCR3 PDE5A MIR3141 GFRA1 ITPR1 PEX5 TEX101 CD44 MCCC1 SNORA70E CCR4 ZSCAN2 TEKT2 LRFN5 ANO8 ZFP64 RNF40 PRPH STRA6 MIR3648-1
SLC7A7 DSCR9 XRRA1 MECOM MIR514A3 KAT14 SLC7A3 TAF3 ZCCHC17 NXNL2 APBB2 ARPC4 BMS1 TRMT1 C5orf63 SCARNA27 BRD2 KLK8 S1PR5 ZNF420 NUCLEOLIN LYPD5 RAB37 SLC1A3 FGF6
LINC00299 RBM34 SDR39U1 PDE2A TRIM10 ZNF513 SNORD42A TMEM80 CAPN11 MYL6 ATF7 WRAP53 MPIG6B GLOD5 EMX2 ZNF180 DBN1 CHEK1 RFPL2 CACNG7 MIR3918 SLC35A2 MIR520E ATXN7L3 TBC1D29P
ZNF511 MTF2 GLDN SNORD31 EDN1 LUM PXYLP1 MIR3179-3 MUTYH RAB3GAP2 MTFR1 ACP3 MIR4321 BCL6 MIR4265 TXNDC16 PLCB3 KRTAP4-1 LMF1 MTSS2 UBE2Z CBFA2T3 C2CD2 EIF6 SPAG11A
FRMPD2B H2BC5 UBXN6 LAT IRS4 MACO1 ANK3 ZFYVE26 ZIC4 THSD7B TSKU MIR1197 PKD1L1-AS1 TFIP11 LOC100130015 MAST3 C19orf73 HNRNPA1P10 KRTAP12-3 SUN5 PRKAR1B RECQL4 USF1 ATP5F1EP2 PPM1N
CCN6 MIR365A LOC100288570 CCNJL F2RL2 CFC1 DUSP28 EPHB2 MIR190A ADIRF AKT1 KCTD16 ZC3H12A AGPAT5 ZSCAN32 ZNF32 ACTG1 GAR1 PPFIBP1 RARG LARGE1 PPM1M MIR3176 ZNF460 ZNF558
FAM221B LY75 PLVAP GRAPL POLR3E GPR135 ZSCAN12 LOC151171 ACO1 ABO ETFBKMT OR11L1 LOC100286844 SYT3 HEBP2 BRMS1L C12orf71 PAH YEATS2 GALC PLOD1 ATP12A CENPU SLC25A13 DTHD1
APOBEC3A GRIA1 GUCY1B2 PALS1 ERCC6 ELOVL5 DCDC2 LRRC39 JADE2 NEDD4L ABCA13 APBB3 CTSL3P MIR505 LOC100130155 TRAK2 PLAAT3 NCAPH AADAT BAHCC1 MAP4K2 LINC02716 SEMA4G CITED2 BCL9L
ACOT2 BCAP31 GDE1 DCTN1 CNOT1 CDHR4 CXCR1 MIR615 KRIT1 MRGPRG-AS1 FHL1 HTR3D METRNL LYNX1 RGS21 CCNE1 MYO7A DGCR6 GRIN2C ARHGAP45 BCAT2 ADRA2B RP2 RUFY1 GPX3
PWP2 NOP53 TTLL10 KCND3 STAU2 LOC284233 AQP7 C1orf94 ANO9 CUX1 SERINC2 SOX13 NDUFS6 ACOXL STON2 TMEM59 ATP8B2 HTR6 TRIM28 MGAT5B MIR3179-2 TGIF1 SPATA2L FCER1G PADI3
SERP2 TEKTIP1 DLX4 HRK TAF10 ARMH1 MIR935 PCDHGA11 GPRC5C DGCR5 WAPL DIP2C KATNB1 OR4C3 NECAB3 MIR99B MIR936 SAMD1 SLC26A10P ANKRD20A11P DCST1 USP21 FBXO2 AFMID CCR9
LOC100130264 ZNF8 MEI1 PATL2 LOC255512 LOC399815 LOC284578 LOC404266 LINC00272 C1QB CD59 SEZ6 GPR3 SNHG6 GRK1 CNBP REXO1L1P PCDHGA5 LGR6 ARID3B MRPL21 LINC00488 XDH CNNM2 PRPF19
IFNA6 OVOL2 BMP4 PPP2R2B PIWIL3 NEU4 CDH23 MIR486-1 COMMD10 PIGR CRACDL LIMCH1 ANKRD13C SERPINB4 LINC00523 BSG LOC100130932 RIOK3 SNORA41 CES3 FYB2 INAFM1 FAM107A OTULIN DHRS4L1
RGR CFAP126 MOB3C PDGFA SURF4 POU3F4 OSER1 GZMK MIR181D SUMO1P3 LOC401242 ZBTB46 SIGLEC12 TMEM176B IFI27L1 CACNG1 IL4I1 MLLT3 PAR4 ZNF503-AS2 MYH3 MGST1 GRID2IP LOC100271831 GJB6
BHLHE23 LOC143666 SNORD114-4 DICER1 CES2 KRT6A NOL11 MOGAT3 DEFA4 TLR1 RALGDS LOC100131691 ANKRD55 ODF2L FGL2 STARD3 SNTG1 SEPTIN8 PGR HOXD11 CYB5R2 IPCEF1 NOVA2 EMC8 TMEM260
HCST GCGR TNFRSF8 DCAF8 PPCDC RNF32 NUDT16L2P SCARNA22 STAG3 PGAP6 BRD1 PTRH1 PLAGL2 IRF7 SH2B1 PANK4 TMEM106C TSPAN10 MIR3125 C3orf38 LOC643008 KCNQ3 SYNCRIP CARMIL3 SLC22A17
LINC02249 PSMC3IP KRTAP19-6 TRIM8 KRT72 PBX2 PPP1R13L TSC22D3 GPBP1 HRH4 CIDEA ACBD4 MIR1181 NHLH1 CAPS YPEL2 LMNTD1 CSTF2T SPG21 FGR RNF24 MCM9 ZFYVE28 HOXA13 FOXD4L6
SIN3B TNNC1 TIGD3 RIMS1 SSPOP TGM5 EXOSC7 ELAVL3 MIR3609 ZC3H6 SYCE1 PLEKHM1P1 TEX10 BIRC7 IL18BP TOPORS ARSG CSNK1A1L CBLN1 AZGP1P1 TIMP2 SKI RASAL1 CSF2 RIBC2
TBX5 TNFRSF10C RASIP1 LMTK1 ACSL5 LOC388588 IGFBP6 FAM219A JOSD2 MIR26B PKIB SLC37A4 NPDC1 KCNK7 CADPS LOC440117 PDE4A CLDN14 TOMM40L SLC26A1 CD36 FTCD PROK1 SNORD77 SPMIP9
GBP1P1 TRIM34 CASD1 CCDC124 MAP10 PNPLA7 MRPS5 VPS26B IFT172 MIR3652 SLC7A2 TSNARE1 FKRP SNORD115-6 TAFA5 DSG4 CCDC136 KIF18A RPA2 IKZF2 TMEM147 GSTO1 HLF ATOH7 GKN2
MS4A4A KLHL22 CHRNA7 EGFL8 MCCD1 OR5V1 CPEB4 PRNP SLC22A8 KDM4C PPP1R13B ANKRD39 NXF2B ZNF839 KRT18 GPR153 C12orf75 NFATC4 FGFR2 PLEKHM1 SAA2 ASXL2 CLEC4M CATSPERD LOC100132273
MIR4322 SLC13A1 ZPBP2 AMACR PLP1 RNF186 SYAP1 NAT1 CACNA1F PDPN ZNF550 CCDC27 MEIS1 GREM1 PRCP AXL S100A16 UBE2U ZNF519 BTBD1 LRRC75B HTR7P1 SCN3A MYH6 SAA2-SAA4
STARD13 KIAA1328 NDFIP2 PRDM2 LIPF ARHGEF26 PSD2 PAPPA FAM226A CYREN GPR108 TNC PDYN MUC7 PTGDS PAN3 ADPRS ELANE DTX2 FGFBP1 LDHB LOC284344 LSM2 WBP2NL SLC2A9
ATP6V1G2-DDX39B UMODL1-AS1 LINC00475

Gene set: MZF1 1-4 (human)
